Gene list: REGULATION OF CELLULAR ARCHITECTURE AND AUTOPHAGY
Species: Homo sapiens
Database: Enrichr library CM4AI U2OS Protein Localization Assemblies
Set type: subunits of a protein complex or assembly
Resource: https://cm4ai.org/

Genes (12):
ABI2, ATG12, ATG16L2, BANP, BEGAIN, CENPF, NAV2, NUMA1, RNF20, TECPR1, TNIK, TRAK2
